Organism: Mus musculus
Source: Alliance of Genome Resources disease annotations
Evidence codes: IEA electronic annotation

Associated genes (2):
- Aldoc (aldolase C, fructose-bisphosphate): implicated via orthology, IEA based on ALDOC (Hsa)
- Anxa5 (annexin A5): implicated via orthology, IEA based on ANXA5 (Hsa)

Further genes annotated to more specific terms (224):
A2m, Acan, Ache, Adamts14, Adar, Adipoq, Adrb2, Ager, Agt, Aire, Apoa1, Apoa4, Apoc2, Apoc2l, Aqp4, Arpc5, B4galt5, B4galt6, Bche, Bcl2l2, Bdnf, C2, C3, C6, Ca1,
Cacna1a, Cacna1b, Cat, Cav1, Ccl1, Ccl11, Ccl12, Ccl2, Ccl5, Ccl7, Ccr3, Ccr5, Cd24a, Cd28, Cd36, Cd40, Cd40lg, Cd46, Cd59a, Cd59b, Cd80, Cd86, Cfh, Cfhr4, Chat,
Chi3l1, Chia1, Chil3, Chil4, Chil5, Chil6, Chit1, Chrm1, Chrna1, Ciita, Clec16a, Cmpk2, Cnp, Cntf, Col1a1, Crh, Crp, Csf2, Cspg4, Cst3, Ctla4, Ctsb, Ctsl, Ctss, Cxcl10,
Cxcl9, Cxcr3, Dll1, Edn1, Eln, Esr2, Fas, Fasl, Fcgr2b, Fcgr3, Fcgr4, Gabra3, Gc, Gdnf, Gli1, Grm8, Grn, Gstm1, Gstm2, Gstm3, Gstm5, Gstm6, Gstp1, Gstp2, Gstp3,
Gstt1, H2-Aa, H2-Ab1, H2-D1, H2-Ea, H2-Eb1, H2-Eb2, H2-K1, H2-L, H2-Q1, H2-Q10, H2-Q2, H2-Q4, H2-Q6, H2-Q7, H2-Q8, H2-T23, H6pd, Havcr1, Hcrt, Hdac1, Hsd17b4, Hsp90ab1, Hspa8, Icam1,
Ifih1, Ifnb1, Ifng, Igf1, Igf2, Igfbp3, Il10, Il13, Il15, Il17a, Il18, Il1a, Il1b, Il1rn, Il2, Il21, Il21r, Il23r, Il2ra, Il2rb, Il3, Il4, Il4ra, Il6, Irf5,
Itgb2, Itgb2l, Jag1, Kif1a, Kif1b, Kif5a, Klc1, Lrch1, Lsm11, Mag, Mbl2, Mbp, Mfge8, Mmp12, Mmp19, Mmp2, Mmp9, Mog, Mphosph9, mt-Atp6, mt-Atp8, mt-Nd1, mt-Nd2, Musk, Myog,
Ndufs2, Nectin2, Nefh, Nefl, Ngfr, Nod2, Nog, Notch4, Padi2, Phactr2, Pla2g7, Plp1, Pmp22, Pnmt, Polg, Pparg, Prf1, Prkn, Psmb9, Ptpn22, Ptprc, Rapsn, Rgma, Rhoa, Rnaseh2a,
Rnaseh2b, Rnaseh2c, S100b, Samhd1, Serpine1, Sh2d2a, Shh, Slc11a1, Sox2, Spp1, Stat4, Tap2, Timd2, Timd5, Timd6, Timp1, Tlr4, Tnf, Tnfrsf1a, Tnfsf9, Trak1, Trex1, Tshr, Vdr

Disease: autoimmune disease of the nervous system
An autoimmune disease affecting the nervous system.
Identifier: DOID:438
Synonyms: autoimmune disorders of the nervous system; autoimmune nervous system diseases; autoimmune nervous system disorder; nervous system autoimmune disorders; Nervous System Immune Diseases; nervous system immune disorders
Parent terms: is a autoimmune disease; is a nervous system disease
Child terms with annotated genes: Aicardi-Goutieres syndrome (8); autoimmune disease of central nervous system (164); autoimmune disease of eyes, ear, nose and throat (23); autoimmune disease of peripheral nervous system (58); Vogt-Koyanagi-Harada disease (9); Stiff-Person syndrome (2); polyradiculoneuropathy (11); central nervous system vasculitis (36)
